Gene list: Double-strand Break Repair via Alternative Nonhomologous End Joining (GO:0097681)
Species: Homo sapiens
Database: Enrichr library GO Biological Process 2026
Set type: genes annotated to a Gene Ontology biological process
Resource: http://www.geneontology.org/

Genes (9):
HELQ, HMCES, LIG3, NBN, PLK1, POLQ, PRKDC, RHNO1, TOPBP1
